Organism: Homo sapiens
Source: Comparative Toxicogenomics Database

Marker or mechanism genes (6):
- DUSP1 (dual specificity phosphatase 1): PMID 34697729
- CXCL8 (C-X-C motif chemokine ligand 8): PMID 34697729
- MIR337 (microRNA 337): PMID 34697729
- TNF (tumor necrosis factor): PMID 34697729
- SKP2 (S-phase kinase associated protein 2): PMID 34697729
- IL6 (interleukin 6): PMID 34697729

Disease: Osteoarthritis, Spine
Identifier: MESH:D055013
